# Hoxc10 (homeobox C10)

Organism: Mus musculus
Source: TFLink, small- and large-scale evidence

Targets (137):
- Tia1 (cytotoxic granule-associated RNA binding protein 1)
- Gtf3c3 (general transcription factor IIIC, polypeptide 3)
- Gm42878
- Meis1 (Meis homeobox 1)
- Slc7a1 (solute carrier family 7 (cationic amino acid transporter, y+ system), member 1)
- Parva (parvin, alpha)
- Zfp998 (zinc finger protein 998)
- Srpk2 (serine/arginine-rich protein specific kinase 2)
- Map3k11 (mitogen-activated protein kinase kinase kinase 11)
- Men1 (multiple endocrine neoplasia 1)
- Hmox1 (heme oxygenase 1)
- Mtnd2
- Gm10720
- Rhob (ras homolog family member B)
- Gm11168
- Galnt7 (polypeptide N-acetylgalactosaminyltransferase 7)
- Lrrcc1 (leucine rich repeat and coiled-coil domain containing 1)
- Mtnd1
- Gm10719
- Ric8b (RIC8 guanine nucleotide exchange factor B)
- Fggy (FGGY carbohydrate kinase domain containing)
- Snx30 (sorting nexin family member 30)
- Phpt1 (phosphohistidine phosphatase 1)
- Ppp1r37 (protein phosphatase 1, regulatory subunit 37)
- Ptprg (protein tyrosine phosphatase receptor type G)
- Fam98b (family with sequence similarity 98, member B)
- Pkia (protein kinase inhibitor, alpha)
- Hes1 (hes family bHLH transcription factor 1)
- Pde9a (phosphodiesterase 9A)
- Mamdc4 (MAM domain containing 4)
- Wdfy1 (WD repeat and FYVE domain containing 1)
- Msh5 (mutS homolog 5)
- Rbm25 (RNA binding motif protein 25)
- Adipor2 (adiponectin receptor 2)
- Etv4 (ets variant 4)
- H4c1 (H4 clustered histone 1)
- Rsrc1 (arginine/serine-rich coiled-coil 1)
- Nop53 (NOP53 ribosome biogenesis factor)
- Pitx1 (paired-like homeodomain transcription factor 1)
- Exoc1 (exocyst complex component 1)
- Rrp15 (ribosomal RNA processing 15 homolog)
- Hoxa3 (homeobox A3)
- P3h2 (prolyl 3-hydroxylase 2)
- Katnip (katanin interacting protein)
- Khdc4 (KH domain containing 4, pre-mRNA splicing factor)
- Itln1 (intelectin 1 (galactofuranose binding))
- Mrpl33 (mitochondrial ribosomal protein L33)
- Smarcal1 (SNF2 related chromatin remodeling ATPase like 1)
- Mnat1 (menage a trois 1)
- Lrrfip1 (leucine rich repeat (in FLII) interacting protein 1)
- Gask1b (golgi associated kinase 1B)
- Rgma (repulsive guidance molecule family member A)
- Ttc28 (tetratricopeptide repeat domain 28)
- Fgf7 (fibroblast growth factor 7)
- Gnpda2 (glucosamine-6-phosphate deaminase 2)
- Hoxa9 (homeobox A9)
- Rad54l2 (RAD54 like 2 (S. cerevisiae))
- Slc38a2 (solute carrier family 38, member 2)
- Crlf2 (cytokine receptor-like factor 2)
- Zfp945 (zinc finger protein 945)
- Mrpl3 (mitochondrial ribosomal protein L3)
- Ppp2r3d (protein phosphatase 2 (formerly 2A), regulatory subunit B'', delta)
- Dynll1 (dynein light chain LC8-type 1)
- Plpp3 (phospholipid phosphatase 3)
- Spata31e2 (spermatogenesis associated 31 subfamily E member 2)
- Ephb3 (Eph receptor B3)
- Esrrg (estrogen-related receptor gamma)
- Gm10801
- Fry (FRY microtubule binding protein)
- Tenm3 (teneurin transmembrane protein 3)
- Mapkapk5 (MAP kinase-activated protein kinase 5)
- Trappc13 (trafficking protein particle complex 13)
- Mid1 (midline 1)
- Dux (double homeobox)
- Sec22b (SEC22 homolog B, vesicle trafficking protein)
- Gm10722
- Cachd1 (cache domain containing 1)
- Itch (itchy, E3 ubiquitin protein ligase)
- Lars1 (leucyl-tRNA synthetase 1)
- St3gal4 (ST3 beta-galactoside alpha-2,3-sialyltransferase 4)
- Ttll11 (tubulin tyrosine ligase-like family, member 11)
- Ss18l2 (SS18, nBAF chromatin remodeling complex subunit like 2)
- Zfp607b (zinc finger protein 607B)
- Sumf1 (sulfatase modifying factor 1)
- Caml (calcium modulating ligand)
- Hoxd3 (homeobox D3)
- Rora (RAR-related orphan receptor alpha)
- Trim23 (tripartite motif-containing 23)
- Zfp960 (zinc finger protein 960)
- Ptk2 (PTK2 protein tyrosine kinase 2)
- 2210418O10Rik (RIKEN cDNA 2210418O10 gene)
- 3110070M22Rik (RIKEN cDNA 3110070M22 gene)
- Tgif1 (TGFB-induced factor homeobox 1)
- Rnf122 (ring finger protein 122)
- Mpp3 (membrane protein, palmitoylated 3 (MAGUK p55 subfamily member 3))
- Mtmr11 (myotubularin related protein 11)
- Ppp1r9a (protein phosphatase 1, regulatory subunit 9A)
- Usp40 (ubiquitin specific peptidase 40)
- Rack1 (receptor for activated C kinase 1)
- Hibadh (3-hydroxyisobutyrate dehydrogenase)
- Skap1 (src family associated phosphoprotein 1)
- Mrpl44 (mitochondrial ribosomal protein L44)
- Trib2 (tribbles pseudokinase 2)
- Lta4h (leukotriene A4 hydrolase)
- Gm14401 (predicted gene 14401)
- Rtcb (RNA 2',3'-cyclic phosphate and 5'-OH ligase)
- Sema3a (sema domain, immunoglobulin domain (Ig), short basic domain, secreted, (semaphorin) 3A)
- Tmem267 (transmembrane protein 267)
- Tmem97 (transmembrane protein 97)
- Zc4h2 (zinc finger, C4H2 domain containing)
- Pax2 (paired box 2)
- Gm10717
- E4f1 (E4F transcription factor 1)
- Haus4 (HAUS augmin-like complex, subunit 4)
- Actn4 (actinin alpha 4)
- Gm10718
- Hexd (hexosaminidase D)
- Tmem259 (transmembrane protein 259)
- Eif3c (eukaryotic translation initiation factor 3, subunit C)
- Rnf220 (ring finger protein 220)
- Pcnx3 (pecanex homolog 3)
- Uba1 (ubiquitin-like modifier activating enzyme 1)
- Csrnp3 (cysteine-serine-rich nuclear protein 3)
- Gli2 (GLI-Kruppel family member GLI2)
- Rbpms (RNA binding protein gene with multiple splicing)
- Hoxa7 (homeobox A7)
- Tcf4 (transcription factor 4)
- Ift46 (intraflagellar transport 46)
- Hoxd4 (homeobox D4)
- Fmc1 (formation of mitochondrial complex V assembly factor 1)
- Ing3 (inhibitor of growth family, member 3)
- Mybpc1 (myosin binding protein C, slow-type)
- Msrb3 (methionine sulfoxide reductase B3)
- Pex3 (peroxisomal biogenesis factor 3)
- Eif2s3x (eukaryotic translation initiation factor 2, subunit 3, structural gene X-linked)
- Auts2 (autism susceptibility candidate 2)
- Gm28308
